Compound: PD189897
Species: Homo sapiens
Database: Probes & Drugs

Targets (4):
- CYP2C9 (cytochrome P450 family 2 subfamily C member 9): biochemical pActivity 7.08
- CYP3A4 (cytochrome P450 family 3 subfamily A member 4): biochemical pActivity 6.3
- SCN5A (sodium voltage-gated channel alpha subunit 5): biochemical pActivity 4.77; cellular pActivity 4.77
- SCN9A (sodium voltage-gated channel alpha subunit 9): biochemical pActivity 8.41; cellular pActivity 8.4
